Set: PSN1
Species: Homo sapiens
Database: Harmonizome dataset Sanger Dependency Map Cancer Cell Line Proteomics
Description: cell line derived from Pancreatic Carcinoma Tumour (Cell Model Passports, SIDM00469)
Link: https://cellmodelpassports.sanger.ac.uk/passports/SIDM00469
Set type: cell line
Association: gene-cell line associations by differential expression of genes across cell lines
Measurement: protein expression by mass spectrometry

Higher abundance (99):
ADISSP, ALDH18A1, ASXL2, ATAD1, ATL2, AUP1, BCCIP, BOP1, BSG, CD58, CDK18, CHCHD6, CLPX, COA7, DDX10, DDX5, DHX30, DNTTIP2, EIF3J, EIF5, ERCC5, ESF1, EXOSC1, EXOSC4, EXOSC5,
EXOSC6, EXOSC8, EXOSC9, FAM120C, FAM162A, FXN, GLRX3, GNL3, GRPEL1, HK2, HPCAL1, HPDL, HPS6, IFRD2, IMP4, KPNA6, KRAS, LARP4, LCP1, LOC105378261, LOC646626, LRPPRC, MGA, MGME1, MOB4,
MPHOSPH10, MRGBP, MRPS22, MRPS27, MRPS35, MRPS6, MTHFD2, MUC16, MUC5AC, NOL11, NOLC1, NOM1, NPM3, NUCLEOLIN, PDE12, PES1, PLAG1, PNPT1, PODXL, PPIH, PRMT3, PRPF4, PTRH2, PUS1, RBM8A,
REXO4, RRP12, RRP1B, RUVBL1, SLC20A1, SLC30A1, SLC4A7, SLIRP, SPATS2L, STAMBPL1, STAU1, SUGT1, TIMCC, TIMP1, TOP1, TTI2, UBE2G2, UCK2, UTP14A, UTP18, UTP3, WDR36, WDR74, WDR77

Lower abundance (97):
AACS, AAMDC, ADPGK, ALDH4A1, APBB1IP, ARL6IP6, ASAH1, ASF1A, ASMTL, C19orf25, CANT1, CAPZA2, CCDC167, CDK16, CHD7, CLIP1, CNPY3, COPS7A, CORO2A, CRYBG3, CTNNB1, DSC3, EHHADH, ELP2, EML2,
FNTB, FZD6, GAMT, GNPAT, GPKOW, GPR35, GTSE1, HAUS1, HDHD2, HMCES, HMGCL, HMGN2, HNF1A, HSPB1, IDH2, IPO9, LMF2, LOC105371061, LYRM2, MAGT1, MST1R, MTCH1, MYO6, NCK2, OAS3,
OBSL1, OSBP2, P3H4, PALS1, PDE4DIP, PLD2, PNPLA8, PSMG4, PTGIS, RAB39A, RAI1, RBM47, RNF169, RSRC2, SCEL, SERF2, SGPL1, SH3BP1, SLC12A4, SLC25A15, SMARCA1, SORT1, SRPK2, SYNE1, TANC1,
TAX1BP3, TLN2, TMEM160, TONSL, TPMT, TPPP, TRIM26, TSEN15, UBA52, UBE2J1, UBL7, UQCC3, USP48, UXS1, VPS37A, VPS37C, VPS4B, VPS51, WDR59, XPR1, ZBTB21, ZC3H18
